Gene list: narrow mouth
Species: Homo sapiens
Database: Harmonizome dataset HPO Gene-Disease Associations
Description: Distance between the commissures of the mouth more than 2 SD below the mean. Alternatively, an apparently decreased width of the oral aperture (subjective). (Human Phenotype Ontology, HP_0000160)
Link: http://compbio.charite.de/hpoweb/showterm?id=HP:0000160
Set type: phenotype
Association: gene-phenotype associations by mapping disease genes to disease phenotypes
Measurement: association by data aggregation

Genes (93):
- MED12 (mediator complex subunit 12)
- CANT1 (calcium activated nucleotidase 1)
- TP63 (tumor protein p63)
- RECQL4 (RecQ like helicase 4)
- WNT3 (Wnt family member 3)
- CHRND (cholinergic receptor nicotinic delta subunit)
- ORC4 (origin recognition complex subunit 4)
- BCR (BCR activator of RhoGEF and GTPase)
- FGFR3 (fibroblast growth factor receptor 3)
- TNNI2 (troponin I2, fast skeletal type)
- YWHAE (tyrosine 3-monooxygenase/tryptophan 5-monooxygenase activation protein epsilon)
- ATP6V0A2 (ATPase H+ transporting V0 subunit a2)
- DHCR24 (24-dehydrocholesterol reductase)
- AKT3 (AKT serine/threonine kinase 3)
- CAMTA1 (calmodulin binding transcription activator 1)
- FAT4 (FAT atypical cadherin 4)
- RIPK4 (receptor interacting serine/threonine kinase 4)
- SEPTIN9 (septin 9)
- SP7 (Sp7 transcription factor)
- GNAI3 (G protein subunit alpha i3)
- PAX3 (paired box 3)
- FAM20C (FAM20C golgi associated secretory pathway kinase)
- TPM2 (tropomyosin 2)
- SEMA3E (semaphorin 3E)
- MYH3 (myosin heavy chain 3)
- MAPK1 (mitogen-activated protein kinase 1)
- TNNT3 (troponin T3, fast skeletal type)
- PRDM16 (PR/SET domain 16)
- BPNT2 (3'(2'), 5'-bisphosphate nucleotidase 2)
- MYBPC1 (myosin binding protein C1)
- ORC1 (origin recognition complex subunit 1)
- PQBP1 (polyglutamine binding protein 1)
- CHRNA1 (cholinergic receptor nicotinic alpha 1 subunit)
- DOK7 (docking protein 7)
- SLCO5A1 (solute carrier organic anion transporter family member 5A1)
- FGFR2 (fibroblast growth factor receptor 2)
- PIK3R2 (phosphoinositide-3-kinase regulatory subunit 2)
- COL7A1 (collagen type VII alpha 1 chain)
- GABRD (gamma-aminobutyric acid type A receptor subunit delta)
- BMP2 (bone morphogenetic protein 2)
- CCND2 (cyclin D2)
- PTEN (phosphatase and tensin homolog)
- ANKRD11 (ankyrin repeat domain 11)
- CDC6 (cell division cycle 6)
- GSC (goosecoid homeobox)
- PAFAH1B1 (platelet activating factor acetylhydrolase 1b regulatory subunit 1)
- B4GALT7 (beta-1,4-galactosyltransferase 7)
- PRRX1 (paired related homeobox 1)
- SULF1 (sulfatase 1)
- SKIC3 (SKI3 subunit of superkiller complex)
- CLCF1 (cardiotrophin like cytokine factor 1)
- PTCH1 (patched 1)
- COL11A2 (collagen type XI alpha 2 chain)
- COL11A1 (collagen type XI alpha 1 chain)
- ZMPSTE24 (zinc metallopeptidase STE24)
- TBC1D20 (TBC1 domain family member 20)
- SMAD4 (SMAD family member 4)
- PIEZO2 (piezo type mechanosensitive ion channel component 2)
- RAPSN (receptor associated protein of the synapse)
- HSPG2 (heparan sulfate proteoglycan 2)
- CDT1 (chromatin licensing and DNA replication factor 1)
- CRLF1 (cytokine receptor like factor 1)
- PLCB4 (phospholipase C beta 4)
- MECP2 (methyl-CpG binding protein 2)
- KCNAB2 (potassium voltage-gated channel subfamily A regulatory beta subunit 2)
- ORC6 (origin recognition complex subunit 6)
- FLNA (filamin A)
- CHST14 (carbohydrate sulfotransferase 14)
- CRKL (CRK like proto-oncogene, adaptor protein)
- HDAC8 (histone deacetylase 8)
- SPEG (striated muscle enriched protein kinase)
- CREBBP (CREB binding lysine acetyltransferase)
- GBA1 (glucosylceramidase beta 1)
- OTX2 (orthodenticle homeobox 2)
- ALDH18A1 (aldehyde dehydrogenase 18 family member A1)
- MMP1 (matrix metallopeptidase 1)
- CCBE1 (collagen and calcium binding EGF domains 1)
- TBX2 (T-box transcription factor 2)
- EIF4A3 (eukaryotic translation initiation factor 4A3)
- LMNA (lamin A/C)
- NOTCH2 (notch receptor 2)
- CHRNG (cholinergic receptor nicotinic gamma subunit)
- SKI (SKI proto-oncogene)
- CHD7 (chromodomain helicase DNA binding protein 7)
- SATB2 (SATB homeobox 2)
- TBX4 (T-box transcription factor 4)
- COL2A1 (collagen type II alpha 1 chain)
- ZBTB16 (zinc finger and BTB domain containing 16)
- FAM111A (FAM111 trypsin like peptidase A)
- PIGA (phosphatidylinositol glycan anchor biosynthesis class A)
- FBN1 (fibrillin 1)
- B3GAT3 (beta-1,3-glucuronyltransferase 3)
- TCOF1 (treacle ribosome biogenesis factor 1)
